Gene list: PMC3556652-gm377.pdf-7-NTRK2 NTRK2
Species: Homo sapiens
Database: Enrichr library Rummagene kinases
Study: PMC3556652
Set type: gene sets mined from supplementary tables of open-access papers
Resource: https://rummagene.com/

Genes (56):
- GRIA1 (glutamate ionotropic receptor AMPA type subunit 1)
- PGAP4 (post-GPI attachment to proteins GalNAc transferase 4)
- RAB6B (RAB6B, member RAS oncogene family)
- MAP6 (microtubule associated protein 6)
- MMRN1 (multimerin 1)
- IRX2 (iroquois homeobox 2)
- PEG3 (paternally expressed 3)
- ST6GALNAC5 (ST6 N-acetylgalactosaminide alpha-2,6-sialyltransferase 5)
- TRAM1L1 (translocation associated membrane protein 1 like 1)
- SALL2 (spalt like transcription factor 2)
- FBLN2 (fibulin 2)
- GPR158 (G protein-coupled receptor 158)
- EDA2R (ectodysplasin A2 receptor)
- SLIT2 (slit guidance ligand 2)
- LMO2 (LIM domain only 2)
- PI15 (peptidase inhibitor 15)
- CACNG8 (calcium voltage-gated channel auxiliary subunit gamma 8)
- CCND2 (cyclin D2)
- SLCO2A1 (solute carrier organic anion transporter family member 2A1)
- MN1 (MN1 proto-oncogene, transcriptional regulator)
- NPTX2 (neuronal pentraxin 2)
- GABBR2 (gamma-aminobutyric acid type B receptor subunit 2)
- LMO3 (LIM domain only 3)
- NTN1 (netrin 1)
- TENM2 (teneurin transmembrane protein 2)
- RTN1 (reticulon 1)
- SEMA6A (semaphorin 6A)
- ATP1A2 (ATPase Na+/K+ transporting subunit alpha 2)
- SPARCL1 (SPARC like 1)
- IL17RD (interleukin 17 receptor D)
- LPAR6 (lysophosphatidic acid receptor 6)
- HMGA2 (high mobility group AT-hook 2)
- SDC2 (syndecan 2)
- MBP (myelin basic protein)
- RGS5 (regulator of G protein signaling 5)
- NREP (neuronal regeneration related protein)
- DNER (delta/notch like EGF repeat containing)
- NELL2 (neural EGFL like 2)
- KALRN (kalirin RhoGEF kinase)
- MYL9 (myosin light chain 9)
- FOXJ1 (forkhead box J1)
- NDN (necdin, MAGE family member)
- KCTD12 (potassium channel tetramerization domain containing 12)
- PDZRN3 (PDZ domain containing ring finger 3)
- SLCO1C1 (solute carrier organic anion transporter family member 1C1)
- TUSC3 (tumor suppressor candidate 3)
- SIX3 (SIX homeobox 3)
- PTEN (phosphatase and tensin homolog)
- TAGLN (transgelin)
- CXXC4 (CXXC finger protein 4)
- SYNM (synemin)
- SLC4A4 (solute carrier family 4 member 4)
- PIEZO2 (piezo type mechanosensitive ion channel component 2)
- DTX4 (deltex E3 ubiquitin ligase 4)
- PLCH1 (phospholipase C eta 1)
- MAF (MAF bZIP transcription factor)
